retinoic acid 4-hydroxylase activity
Bos taurus, Gene Ontology annotations

Catalysis of the conversion of retinoic acid to 4-hydroxy-retinoic acid.

Identifier: GO:0008401
Parent terms: is a monooxygenase activity; is a oxidoreductase activity, acting on paired donors, with incorporation or reduction of molecular oxygen
Aspect: molecular function
Evidence codes: IEA electronic annotation; ISS sequence or structural similarity

Genes annotated directly (4):
- CYP26B1 (cytochrome P450 family 26 subfamily B member 1): enables, ISS; IEA
- CYP26C1 (cytochrome P450 family 26 subfamily C member 1): enables, IEA
- CYP26A1 (cytochrome P450 family 26 subfamily A member 1): enables, IEA
- CYP2W1 (cytochrome P450 family 2 subfamily W member 1): enables, IEA
